Organism: Homo sapiens
Source: miEAA, miRTarBase mature

microRNAs (37):
hsa-miR-4717-3p, hsa-miR-10a-5p, hsa-miR-1914-3p, hsa-miR-670-5p, hsa-miR-4710, hsa-miR-3614-5p, hsa-miR-3184-5p, hsa-miR-3677-3p, hsa-miR-186-5p, hsa-miR-6734-5p, hsa-miR-4308, hsa-miR-4655-3p, hsa-miR-6795-3p, hsa-miR-4292, hsa-miR-6804-5p, hsa-miR-423-5p, hsa-miR-128-1-5p, hsa-miR-6887-3p, hsa-miR-3144-5p, hsa-miR-124-3p, hsa-miR-4802-3p, hsa-miR-603, hsa-miR-6882-3p, hsa-miR-6826-3p, hsa-miR-128-2-5p,
hsa-miR-8485, hsa-miR-6738-5p, hsa-miR-6500-3p, hsa-miR-491-5p, hsa-miR-4652-5p, hsa-miR-6781-5p, hsa-miR-216b-3p, hsa-miR-5194, hsa-miR-6791-5p, hsa-miR-3191-3p, hsa-miR-6810-5p, hsa-miR-5587-5p

microRNA set: 2022-09-09 00:00:00
